Organism: Mus musculus
Source: DoRothEA, low-confidence levels D and E
Confidence scale: A (highest, curated) to E (lowest, predicted from motifs or co-expression)

Confidence E, negative mode of regulation (1):
Cdkn1a

Confidence E, positive mode of regulation (588):
Eml5, Mtmr10, Or8k21, Bbs4, Kcnj10, Slc25a19, Ccdc178, Ptch1, Nubp2, Ccdc149, Gpr65, Rln1, Plekha5, Med8, Herc4, Slc1a2, Dnah6, Fahd2a, Or8j3c, Dapp1, Scmh1, Ifna7, Clec2m, Scn2a, Gda,
Scrt1, Krtap5-2, 1700024G13Rik, Clasp2, Arrdc2, Gpr6, Pcm1, Flrt1, Pbrm1, Stxbp5l, Pdk4, Dscam, Or8k18, Spag9, Srpx2, Zfy2, Yipf4, Neurod1, Mlh3, Spock3, Selenov, Cntn2, Comt, Sncb, Msra,
Camk2a, Rfx4, Antxr2, Cpsf4l, Trim23, Selenop, Cend1, Dcaf11, Nkx6-2, Yipf6, Zfp638, Gale, Vgf, Or10am5, Osbp, Ifna4, Mtcl1, Osgin1, Chp2, Tceal3, Kif5a, Gabra4, Bcas1, Npy, Tusc3,
Hibadh, Tmed4, Ptp4a2, Fabp7, Paip2b, Stk11, Arhgap36, Tdrd3, Syndig1, Zic2, Kcnc1, Piwil2, Pacsin1, Dhx15, Tmem130, Ercc5, Erich3, Or8j3, Syne2, Ap4m1, Mog, Cep152, Cep85, Cmtr2, Sostdc1,
Slc24a2, Gcnt2, Dnai2, Clec1a, Kcnq2, Myt1l, Rph3a, Gabrg2, Psmf1, Elavl4, Ctnna2, Krtap3-1, Ndufaf8, Sh3bgr, Exoc6b, Fbxo43, Nrsn1, Bivm, Znrf1, Atp1a3, Sun1, Ccdc33, Ano4, Kif15, Rimbp2,
Ifna13, Fhad1, Acadm, Cck, Eif4g3, Rims2, Epas1, Cdh10, Ppp2r5e, Klre1, Lrrc10, Tmprss11e, Ssx2ip, Dhx8, Or8k17, Wfdc13, Cers1, Ifna16, Jph4, Frmd3, Rims1, Ocln, Sfxn3, Prdx4, Dnmt3b,
Cd36, Zic3, Sox7, St8sia3, Tst, Gfy, Or8j3b, Fut9, Dnajc16, Cyp2c55, Mab21l1, Camkv, Syt13, Vstm2b, Gria2, Nat3, Otud5, Cacng7, Def8, Depp1, Lyar, Nadk, Ina, Hpx, Bcan,
Gabrg1, Stmn2, Sst, Nol6, Hpca, Ralyl, Syt16, Rapgef5, Or5m9b, Rgs7, Ly6h, Pik3ip1, Elavl2, Acta2, Ezh1, Umodl1, Mtif2, Ctsf, Cdx4, Fen1, Ldah, Gtpbp10, H2ac1, Pcgf5, Dapk1,
Tbc1d5, Sox6, Mc3r, Pdpr, Irag1, Rab37, Ifna11, Dpp6, Plekha7, Ofd1, Ntsr2, Ifna2, Tkfc, Slco1a5, Ifna15, Slc22a14, Pex12, Elfn2, Htr2c, Atad2b, Caly, Kcnj4, Neto1, Mobp, Gad2,
Cecr2, Sel1l3, Fbxl16, Scaf11, Or5m9, Plp1, Stard13, Barhl2, Myo18a, Glipr1l3, Pdyn, Tmc5, Tmigd1, Tnfrsf9, Prr18, Dok6, Cckbr, Cdkl2, Sh3gl2, 1700102P08Rik, Atp2b3, Nefl, Or8k16, Tsga10, Thoc1,
Zfy1, Or3a1c, Rxfp1, Sfmbt1, Sphkap, Aqp4, Kif2a, Me3, Tmem235, Grm4, Drg1, Sowaha, Nrg4, Wt1, Galntl5, F11, Tceal5, Ppp1r1a, Syna, Snap25, Scg3, Armcx4, Zdhhc22, Opalin, Krtap29-1,
Gdf1, BC004004, Chrm5, Trio, Pmp2, Astn1, Tex9, Slc32a1, Cacna1b, Mitf, Osr2, Atl3, Sp2, Olfm3, Nkain4, Gabra6, Ndp, Shisa7, Pcbd1, Or3a1b, Mettl3, Arhgef10, Slc12a5, Elavl3, Trim44,
Tbc1d14, Rbpms, Adh1, C1qtnf7, Septin3, Rundc3b, Creg2, Klri1, Or6a2, Tktl2, Mapk8ip2, Kcnab2, Mast4, Sos2, Psd, G3bp2, Tnr, C1qtnf6, Cmss1, Xpo7, Cpne6, Arsb, Mical3, Slc6a15, Akap13,
Ccdc88a, Bcl2l13, Grb7, Galp, Rad51ap2, Gpm6a, Zfp182, Rimklb, Axl, Wdr20rt, Tbx4, Prpf18, Dpep2, Nat1, Celf3, Ctxn2, Gap43, Slco1a6, Wdr24, Tfg, Lama1, Dcn, Tmem179, Zfhx4, Bsg,
Dbndd2, Tmem100, Wdr46, Cth, Pi4k2a, Cwc27, Gpr19, Ryr2, Cacng3, Taf11, Ypel3, Phc2, Sema4b, Ifna5, Chrm1, Foxo1, Raver2, Hmgcr, Zbbx, Cc2d2a, Tmem35b, 4930503L19Rik, Slc35h1, Epop, Dpysl5,
Gabra1, Slc2a10, Usp54, Snap91, Zic1, Arid2, Ano3, Rit2, Per1, Kansl3, Slc6a2, Cplane1, Nxph1, Dusp21, Tyrp1, Bik, Nedd4, Nr2e1, Or4e2, Slc12a6, Pclaf, Ampd3, Caln1, Mmp2, Ncmap,
Hcrt, Cds2, Cndp1, Psmd6, Nudt2, Dnmt3c, Fam13a, Asrgl1, Atp6v0a1, Grin1, Ifna9, Syndig1l, Rnf111, Tnrc6b, Glipr1l1, Mak, Slc20a2, Klri2, Or8k20, Asphd1, Card6, Spart, Nadk2, Cbln3, Nipal2,
Cox6b2, Smpx, Ifna12, Helz, Lrtm2, Otud1, Sh3kbp1, C1qtnf9, Atp8b4, Fezf2, Alms1, Dnah9, Syt1, Sulf1, Klhdc2, Mt3, Clca1, Kif1a, Fry, Gfap, Prkacb, Fto, Maff, Tnxb, Gabra5,
Tbr1, Kcnf1, Slco1a4, Mpped1, Rgs8, Cxcl17, Pcp4, Fam81b, Mmd2, Prmt8, Cplx2, Unc5c, Mrpl20, Cntnap4, Clptm1, Bank1, Ncan, Myrip, Zfp94, Prpsap2, Frmpd2, Anxa11, Pak6, Mms22l, Slc7a2,
Zswim4, Adh7, Ifna14, Cdk5r2, Sptlc1, Mrln, Vstm2a, Osbpl9, Rnf220, Ifnab, Rtl3, Kcnc2, Syt5, Or3a1, Zhx3, Jph3, Hdgfl1, Lemd3, Ranbp1, Ptprn, Kcnj9, Lcp1, Atp2b2, Prkcg, Phf12,
Golga4, Acsm2, Chchd7, Vps13d, Klrh1, Lhx2, Tmem59l, Micu2, Slc72a1, Nat2, Plxnc1, Lgsn, 4930524B15Rik, Ifna1, Cnrip1, Izumo3, Il18r1, Arpp21, Syngr3, Vim, Ifnar2, Scg5, Xkr7, Actl6b, Akt1s1,
Rpl4, Pinx1, Sult4a1, Ifna6, Or8k1, Cacna2d3, Slc4a10, Phyhipl, Nfatc3, Ms4a5, Gprc5a, Zbtb17, Gabra2, Tagln3, Myh14, Sycp2l, Sema3d, Synpr, Pdzd2, Amer2, Abhd12b, Zfp516, Celf4, Rnf19a, Wdr20,
Slc25a45, Abcb1a, Slitrk1, Itpr2, Cnih2, Rbl2, Cldn14, Nkx2-1, Olig2, Xrra1, Tgfb3, Caskin1, Rcan3, R3hdm2, Mchr1, Ttyh1, Tceal6, Pou3f4, Kifbp, Ston2, Mmrn1, Il2rg, Phyhip, Rpp30, Ddn,
Sec23a, Lag3, Slc12a1, Tmem267, Synb, Abcb1b, Txndc12, Spats1, Ngb, Slco1a1, Dync1li1, Etnppl, Vars2

Transcription factor: Foxg1 (forkhead box G1)
